Organism: Danio rerio
Source: Gene Ontology annotations
Aspect: biological process
Evidence codes: IMP mutant phenotype

Genes annotated directly (2):
- cct8 (chaperonin containing TCP1, subunit 8 (theta)): acts upstream of or within, IMP PMID:19858493
- gabbr1b (gamma-aminobutyric acid type B receptor subunit 1b): acts upstream of or within, IMP PMID:19858493

GO term: behavioral response to nicotine
Any process that results in a change in the behavior of an organism as a result of a nicotine stimulus.
Identifier: GO:0035095
Synonyms: behavioural response to nicotine
Parent terms: is a adult behavior; part of response to nicotine
